Gene set: TEMAZEPAM
Species: Homo sapiens
Database: Harmonizome dataset DGIdb Drug Targets 2026
Link: https://dgidb.org/results?searchType=drug&searchTerms=TEMAZEPAM
Set type: drug
Association: protein-drug associations by data aggregation and curation
Measurement: association by data aggregation

Genes (22):
TSPO, GABRR2, GABRR3, GABRR1, GABRQ, GABRE, GABRG1, GABRD, GABRB3, GABRB1, GABRG2, GABRP, GABRB2, GABRG3, GABRA4, GABRA6, GABRA3, GABRA2, GABRA5, GABRA1, CYP2C19, CYP3A4
